Phenotype: abnormal patterning of the organ of Corti
Species: Mus musculus
Database: Mouse Genome Informatics, Mammalian Phenotype annotations of single-gene genotypes
Description: anomaly in the organization of the various cell types within the organ of Corti into a set number of distinct rows
Identifier: MP:0006331
Parent terms: is a abnormal organ of Corti morphology

Genes whose perturbation gives this phenotype (2):
- Fgfr3 (fibroblast growth factor receptor 3): Fgfr3<tm1.1Aomw>/Fgfr3<tm1.1Aomw> PMID:18818193; Fgfr3<tm1.1Aomw>/Fgfr3<+> PMID:18818193
- Slc12a2 (solute carrier family 12, member 2): Slc12a2<tm2Bhk>/Slc12a2<tm2Bhk> PMID:11377879
